Organism: Mus musculus
Source: TFLink, small- and large-scale evidence (part 1 of 2)

Targets (4718):
Slc38a3, Mob4, Decr1, Ccdc171, Psma2, Fgd4, Ppp3ca, Cnot8, Spry4, Syne4, Mcm7, Med13, Etf1, Mthfd2l, Osbpl2, Usp53, B930094E09Rik, Smim10l1, Dazap2, Fbxo33, Spsb1, Bmpr1a, Mxd4, Myo1d, Nfu1,
Mpc2, Bcat2, Gm20695, Casd1, Ccnj, Bpnt1, Rbbp7, Sf1, Cfdp1, Ube2r2, Dnaja3, Phldb3, Hdgfl2, Edf1, Tvp23b, Rad54b, Prepl, Tmem160, Tusc3, Jpt2, Taf1c, Bcar3, Fgfrl1, Ptgr2, Farsb,
Zfp207, 1700064H15Rik, Sptssa, Ctbs, Nsmf, Iars1, Pop5, Gltpd2, Eif1a, Selenof, Abhd15, Sc5d, Tyw1, Ecpas, Shkbp1, Tom1l1, Lsm1, Cyp20a1, Dhx8, Zfp706, Hdac4, Atf1, Fbxo11, Trpm8, Pfkl,
Adipor1, Alas1, Cct7, Snrpa1, Stk38l, Eif2b3, Nudcd1, Myl12b, Tmcc3, Ehbp1, Ankrd54, Ssbp2, Ugt1a1, Gdf9, Aebp2, Psma4, Dip2c, Mbl1, Dr1, Hpx, Rps2, Tanc2, Chsy1, Stard13, Mtnd4,
Abcf1, Mier3, Gnpnat1, Eif4h, Dlg1, Tmem43, Uck1, Zfp568, Cul9, Pacs2, Slc39a8, Cdc42bpa, Fahd1, Wapl, Arhgap21, Rarres1, Abi2, Tm9sf2, Mlxipl, Lrp10, Slc9a1, Plekhf1, Oaz2, Poli, Sephs2,
Tes, Nab2, Hgs, Mul1, Hs6st1, Mrpl41, Ccdc107, Junb, Tsen54, Adam11, Lcor, Ktn1, Igsf5, Fem1c, Tmem41a, Trmo, Tmed9, Oard1, Kpnb1, Msrb1, Slc25a30, Raph1, Zbtb8os, Rnf144b, Cplane1,
Slc25a25, Jup, Srd5a1, Dapk2, Furin, Rspry1, Ung, Gstm5, Clu, Pim3, Ficd, Ppargc1b, Nipsnap2, Jtb, Cul3, Ccdc148, Sdhaf2, Homez, Cdk13, Eef1akmt1, Thada, Cyb5d2, Cdyl, Ctnnal1, Golga4,
Hyal3, Foxj2, Pptc7, Cox15, Trmt5, Asb13, Mief1, Taf12, Cers6, Tdp2, Trim44, Edem1, Cdkn1a, Tfam, Cenpu, Pbld1, Gng12, Dnaaf1, Crtc3, Hykk, Tnfaip2, Slc3a2, Sacm1l, Cited2, Pi4k2a,
Slbp, Zcchc24, Osbp, Sik3, Gramd4, Snx9, Tango2, Yrdc, Cln8, Cptp, Api5, Shoc2, Dclk2, Galr3, Ercc6l2, Ccdc106, Lsm8, Coxfa4, Ndufab1, Ep300, Gpbp1, Otud1, Uggt1, Ccdc126, Sec61a2,
Nnmt, Pcna, Tceanc2, Romo1, Tax1bp1, Acox1, Syde2, Senp3, Nabp1, Skap2, Apoe, Ern1, Cux2, Gpt2, Gldc, Stk10, Gm10941, Xpnpep1, Ptprd, Errfi1, Rab1a, Rps9, Fga, Pwwp2a, Tle1,
Kdm4b, Tlcd1, Fam20c, Fam169b, Atp5f1b, Brca1, Tspo, Fam110c, Usp8, Sumo2, Gm5475, Ginm1, Rab18, Tfeb, Dctn1, Uqcrc2, Ctsb, Rnmt, Irf1, Lbr, Lbh, Slc29a1, Nadk, Dexi, Cdkl1,
Appl2, Fbxl3, Actn3, Ptk2, Gpc4, Adarb1, Rbp4, B4galt5, Utp14b, Esco1, A930002H24Rik, Tmem79, Celf6, Steap3, Cic, Optn, Ssbp3, Kcnb1, Pdzd8, Gm49948, Slc19a2, Exosc3, Asns, Trpc4ap, Ints13,
Mettl18, Socs2, Tcim, Klf13, Zfp260, Fndc3b, Snx1, Thsd1, Lgr4, Fam53a, Rell1, Acat3, Jph1, 4930447C04Rik, Wdr7, Rragd, Pfn1, Pcx, Cibar1, Gzf1, Lrrc20, Rwdd1, Irs3, Gins1, Serinc5,
Gpam, Fancc, Ubqln1, Taf11, Ado, Pnkd, Nmd3, Slc16a10, Abhd14a, Ptpn5, Lims2, Coq8a, Rtf1, Bsg, Cltb, Pus10, Rnf170, Ces1f, Wdr3, Sp1, Pdgfra, Josd1, Chka, Tbc1d20, Traf4,
Nucleolin, Zfp882, Stx4a, Ahdc1, Mafk, Cyp26a1, Pcif1, Sub1, Hmga1, Ece1, Add3, Hrk, Npepl1, Btbd9, Ndufa10, Mtg2, Polr2d, Surf4, Odc1, C1qbp, Ddit4, Cdv3, Preb, Txndc15, Slc25a39,
Nfxl1, Peli1, Adam10, Commd7, Colgalt2, Txnrd3, Ube2d3, Zfp874b, Phka1, Vdac1, Cst3, Thnsl1, Kpna4, Scrn2, Rab3a, Pogz, Lrrc36, Celf2, Cdc16, Slc30a6, Spg11, Hhex, Proz, Ttbk2, Mrpl20,
Tex12, Crlf3, Dnaja1, Paip2, Tyw5, Igf2r, Htra2, Tecr, Cpeb3, Pmepa1, Bub3, Bin1, Etfb, Kdg4, Vti1a, Zfp574, Slc17a9, Rasl11b, Slc22a4, Ptprk, Tank, Ano1, P4hb, Gpx4, Rassf3,
Macrod2, Srm, Slc35d2, Col18a1, Gm43552, Ddah1, Hdac11, Ralgapb, Tmem98, Rab11fip1, Thoc2l, Ypel2, Zfp280d, Dux, Togaram1, Unc50, Nt5dc3, Ubc, Zmym6, Spg7, Hmgxb3, Daam1, Fblim1, Fam234a, Midn,
Sqor, Sfi1, Ro60, Dnajc8, Pdcd2, Ncoa4, Abraxas2, Ppl, Gm20503, Crip2, Gdi2, Bud23, Atox1, Vegfb, Noc2l, Gm9776, Myd88, Pnrc1, Mpg, Acy3, Tsc22d2, Thumpd1, Klf3, Man2b1, Prdx1,
Pi4k2b, Katnb1, Gm37988, Acaa1a, Ei24, Btbd1, Fancm, Flcn, Zdhhc2, Afg3l1, Sgce, Mrpl22, Zfp672, Parg, Taf10, Abca2, Tet2, Rpl18, Tbl1x, Adrb2, Rwdd2a, P2rx4, Itgb1, Pink1, Ptpn11,
Cmtm6, Synrg, Stim1, Jmjd1c, Hsp90ab1, Gpr160, Isoc2a, Abitram, Metap1, Mtnd2, Cdh2, Stard5, Coro1b, Ambp, H3c2, Map2k1, Gpt, Mphosph8, Klf7, Amz2, Prrc2a, Med28, Nqo2, Ddhd2, Max,
Plag1, Clint1, Tamalin, Srxn1, Unc119b, Smcr8, Snx6, Sf3b4, Stk17b, Thap4, Plaa, Tm9sf1, Macf1, Hps4, Spata6, Spcs2, Slc20a2, Foxo1, Mrpl33, Vamp2, Mpv17l2, Hmgcr, Gng5, Plpp1, Frmd6,
Azgp1, Polr2a, Gm27029, Smg5, Rgs12, Bad, Gpatch11, Zfp961, Pds5a, Bphl, Yipf3, Flnb, Hivep1, Bcl2l13, Ell, Mfsd12, Ift52, Slc27a2, Gnpda1, Bnip2, Gxylt1, Clpx, Pik3r4, Zfp395, Macroh2a1,
Ywhah, Peak1, Ate1, Cbx6, Dtd2, Phospho2, Zc3h4, Kansl3, Ube4b, Fxr2, Supt20, Nit1, Nelfcd, Zdhhc17, Met, Map3k4, Nub1, Sarnp, Vps13d, Lctl, Lpcat3, Knop1, Cmtm8, Phf23, Ripor1,
Serpini1, Mrpl34, Dph6, Alg12, Ddit3, Klf5, Lrrc28, Sema3f, Rrp8, Tti1, Park7, Dennd1b, Rack1, Paip1, Malt1, Brwd1, Cbll1, Clgn, Tmem59, Klhdc10, Il3ra, Zfas1, Atp5f1a, Lins1, Cebpd,
Arhgef39, Zfp768, Nr1h3, Ankmy1, Slc66a1, Dnajc5, Acp5, Slc25a17, Rnf135, Saxo2, Cox5a, Bcl9, Luzp1, Atp8a1, Iffo2, Erbin, Adamtsl5, Marchf2, Hook3, Commd6, Phtf2, Abcg5, Aff1, Pygl, Trappc11,
Pcm1, Cmtr1, Rnf10, Pik3cb, Pld2, Gne, Ift54, Atp13a3, Helq, Zcchc9, Ctsc, Rdh9, Tigd2, Srr, Mbnl1, Rabggtb, Cdk11b, Ndufs6, Tubb2a, Chtop, Taf13, Mtmr4, Fbxl20, Septin2, Gpbp1l1,
Foxa3, Sirt3, Sesn1, Snx13, Mcat, Dock5, Nck1, Idi1, Tfcp2, Herc3, Camk2n1, Trmt2a, Armh1, Rasal1, Mrps7, Synj2, Vipas39, Tent4b, Zdhhc6, Erp29, Nek1, Rab34, Arl2, Cpne2, Emx2,
Rpsa, Als2, Dhrs7, Prpf38b, Cdk8, Tmem268, Oma1, Cyp2d22, Hexim2, B4galt1, Arih1, Kidins220, Mtr, Hdhd2, Gtf3c1, Erc1, Cdnf, Zfp707, Fam3c, Cdc25a, Dph3, Inpp5f, Mms19, Ero1b, Epas1,
Tstd2, Zfp523, Nrbp1, Kif21a, Tmub1, Ptges3, Il17ra, Stxbp4, Nptn, Zdhhc21, Cgrrf1, Glrx5, Gm9949, Gsk3b, Cox5b, Atp5pb, Afdn, Osgin1, Phykpl, Dut, Sncaip, Ankrd37, Slc7a6os, Fam53b, Cyb5a,
Ufl1, Zbtb34, Ddb2, Il6ra, Hyi, Skic8, Atosa, Tjp1, Actr2, Tcerg1, Nop56, Tacc3, Fam222b, Cttn, Ssr3, Rhob, Sfr1, Pafah1b1, Fignl1, Zfp617, Zfp740, Nuak1, Cers2, Adnp, Zfp513,
Wdr74, Itpk1, Srsf7, Ndel1, Cept1, Alpl, Atp1b1, Ppp1r3e, Lman1, Atpaf1, Ankrd9, Tert, Cep19, Dipk2a, Iftap, Zfp612, Elf1, Wdr45b, Rnf185, E2f3, Ptp4a2, Mrpl48, Brca2, Slc35a5, Zfp790,
Pdss2, Prdm2, Slc41a2, Suclg1, Pitpnm1, Zfp41, Cep85, Dolk, D16Ertd472e, Rpl13a, Ptpa, Insig2, Kmt2b, Dcaf5, Itga8, Rab30, Cd164, Cep120, Letm1, Slc16a2, Tmem86a, Cep70, Pih1d2, Atad2, Mob3b,
Rab33b, Bmp2k, Ppp1r21, Dido1, St3gal3, Ap5m1, Sde2, B230307C23Rik, Dmgdh, Plpp3, Tm2d1, Babam2, Trmt1l, Npcd, Nmrk1, Shisa7, B2m, Dnah1, Kpna1, Gar1, Pi4ka, Cnot2, Rnf139, Fkrp, Lhx6,
Eif4ebp2, R3hdm2, Erp44, Macir, Dbn1, Zfyve27, Fbxw5, Col16a1, Zfp326, Mrps17, Pibf1, Xbp1, Sergef, Spag4, Vps37b, Eif5, Slmap, Jpt1, Tm7sf3, Rps20, Nxf1, Rpl7, Mettl13, Kbtbd11, Otud4,
Prkar1a, Myo1b, Gclc, Ipo9, Mtif2, Slc43a2, Slc27a5, Pard3, Etv5, Zfp512b, Cuta, Ahsa1, Ctns, Psmc3, Pctp, Mthfd1, Pex16, Zfp598, Ankrd24, Samtor, Idh3b, Srfbp1, Tuba4a, Lrp5, Zfyve21,
Ulk1, Mcl1, Rhbdd2, Map3k3, Aspscr1, Fnbp1, Dda1, Naglu, Rexo5, Smarcc1, Ercc2, Ier3ip1, Zcchc8, Carhsp1, Nt5c3b, Alkbh2, Mrps14, Mgat3, Dcaf13, Mcm10, 3110070M22Rik, Tomm34, Usp46, Cep57l1, Cenpb,
Ppox, Yes1, Pdcd11, Primpol, Xpo7, Zfp710, Arrdc4, Ttc41, Sh2d4a, Ostc, Tmem107, Prxl2a, Acly, Atp8b1, Kcnc3, Ninj1, Gm21974, Gm9903, Notch1, Tbrg4, Ppp4r3a, Sh3rf3, Fbxo22, Cish, Tmem219,
Aldoa, Mertk, Tubd1, Gtf2b, Adgra3, Llgl2, Pik3c2a, Mboat7, Vps52, Tbl2, Fam151b, Cdadc1, Hmcn1, Sod2, Pitpnc1, Gart, Nutf2, Plpbp, Yaf2, Chac1, Cfl2, Nt5c2, Gfod1, Pdk2, Commd3,
Amdhd2, Lpin1, Mdfic, Mrm1, Ift25, Lrrfip2, Usp22, Zyx, Tcf7, Twnk, Resf1, Pgap6, Nfatc2, Fbxw9, Fyn, Pgm3, Serpine1, Klf2, Aadat, Cetn4, Cfap97, Usp42, Ttpa, Pkp4, Kdelr1,
Trpm7, Paox, Hebp1, Lrch3, Etfa, Ccdc146, Zfp597, Sanbr, Zc3h6, Rab3ip, Rpl21, Tex2, Ndufv1, Smg6, Saa4, Slc6a9, Znrf1, Smpd2, Tada2a, Prkab2, Ankrd17, Bccip, Zkscan1, Pcnp, Hnrnpm,
Fhip2a, Ilkap, Grtp1, Tmem267, Rps6kc1, Lipg, Acbd4, Kat6b, Asap3, Zmym2, Sys1, Utp15, Ppib, Izumo2, Pon2, Itfg1, Naxd, Adrm1, Hsd17b8, Arhgef18, Pdxk, Eepd1, Ets2, Epb41l5, Clcc1,
Slc25a3, Srsf4, Slc30a4, Tra2b, Carm1, Anp32e, Pank1, Wac, Tbc1d22a, Zfp661, Set, Dsg2, Pag1, Abhd17b, Fbp1, Rpp25, Msmo1, Jmjd7, Trim47, Znrf2, Cxcl12, Dhdh, Cand1, Il17rd, Ubac1,
Tatdn1, Tgfbrap1, Sgpl1, Kdm1b, Gatad1, Prmt7, Exoc5, Arf1, Tor1b, Tmem82, Akr7a5, Sgk1, Rusc2, Rabggta, E030030I06Rik, Ice2, Crls1, Tmed7, Ccl25, Tusc1, Rad23a, Maf1, Ston2, Yap1, Lpgat1,
Nat10, Gopc, Hipk3, Mfap1a, Slc48a1, Gm2a, Eif2ak3, Arl8a, Stat5b, Zw10, Psat1, Mocs1, Dpf2, Hsf4, Crebl2, Zfp146, Faf1, Rab7, Nudc, Mlf2, Pdgfa, Usp43, Acad11, Hjurp, Csnk1e,
Exosc4, Cry1, Ncbp3, Anxa6, Eif5b, Mthfsd, Fmo5, Gnb1l, Nedd1, Pnpla8, Herc2, Gm27021, Atpsckmt, Nudt16, Tesk2, Sra1, Nbea, Siral2, Tmem260, Pigv, Cyld, Ik, Pgpep1, Pcca, Cenatac,
Dpyd, Wdr19, Dap3, Crot, Mbd3, Anxa11, Capn7, Usp16, Sipa1l1, Gatd1, Sinhcaf, Denr, Nfe2l2, M6pr, Pias2, Maml1, Rps6, Rdh10, Phlpp1, Lrrc59, Aph1a, Sox8, Ptprm, Nr2c1, Zfp128,
Fgfr3, Immt, Chmp1a, Dtd1, Slc2a4, Slc16a6, Prr3, Pierce2, Hsf1, Nek4, Ppp1r10, Ttc39c, Mrpl15, Hsdl2, Rad50, Gtf2h5, Slc5a3, Tsku, Uchl4, Tor1aip1, Adi1, Asb7, Crkl, Ahsg, Ciapin1,
Vkorc1, Rab22a, Galnt6, Uqcrq, Rnpep, Pknox2, Chdh, Rap1gds1, Prex1, Grsf1, Zmat1, Nkiras2, Larp1b, Rufy2, Eef1d, Mideas, Capza2, Rab40c, Fbxo32, Dhodh, Efl1, Eif4g1, Sike1, Zyg11b, Ndufb7,
Ptges3l, Ncbp2as2, Taf6l, Ndufb10, Stat3, Stx12, Klf4, Susd4, Prickle1, Ankhd1, Sp3, Ldlrad3, Acp2, Dennd6a, Ing3, Susd6, Gm20458, Nubp1, Rcan2, Rock2, Zfp638, Sqle, Slc15a4, Usp34, Dhx30,
Vars1, Thumpd3, Rpl15, Hs3st3b1, Pdrg1, Nck2, Gata4, Sstr2, Shpk, Klhl14, 9130230L23Rik, Nmbr, Tbc1d9b, Pms2, Sel1l, Luc7l3, Tex14, Ccne2, Rbfa, Mcc, Pkn2, Alg14, Csnk1g2, Myl4, Foxp4,
Pex11g, Taok1, Fam149b, Pdk4, Alg11, H4c1, Mex3b, Fech, Ppm1l, Gigyf2, Nipa2, Pcmtd1, Ssx2ip, Sema4a, Rpl22l1, Dnai7, Kif19a, Supt5, Mrps30, Lpar1, Cdcp1, Mycbp, Cobll1, Zcchc14, Lats1,
Dynll1, Vps28, Ociad1, Atp8b3, Mmut, Ubtd2, Spryd4, Tubgcp3, Zfp639, Ccdc127, Ankrd13a, Snai2, Fam135a, Tbc1d8, Slc2a5, Sh3pxd2a, Mrps2, Mogs, Isca1, Zfr2, Ubxn2b, Mta2, Rpl36a, Senp5, Bag4,
Ankrd26, Cdk5rap1, Cep63, Angptl4, Pcsk6, Klf16, Guf1, Rassf1, Pdcd5, Ndufaf5, Rnf169, Rilpl2, Mpzl1, Lcat, Mpst, Stx16, Zfp407, Kpna3, Edem2, Slc41a1, U2af2, Esf1, Ubtd1, Pan3, Gatad2a,
Serac1, Rps8, Ugcg, Scp2, Fbxo43, Sertad1, Slc25a19, Grn, Nectin1, 1810024B03Rik, Polr1a, Ly6g2, Tbl1xr1, A930033H14Rik, Zdhhc18, Ankrd50, Arl16, Med21, Qki, Hes1, Nbr1, Gns, Mlycd, Elac2, Pard3b,
Cxadr, Pop1, Bola3, Zfp871, L1cam, Pitpnb, Cep170, H3c1, Hspg2, Klhl11, Mtnr1a, Suox, Bdp1, Vps33a, Ccdc137, Pradc1, Ttyh2, Homer2, Foxq1, Gin1, Trp53inp1, Aox1, Fbxo30, Galt, Jade1,
Tef, Slc46a3, Pym1, Tmem220, Zbtb16, Htr7, Pip4p1, Tzmp1, Pbrm1, Eif2a, Amfr, Snx7, Mtor, Asb15, Tmem222, Snapin, Tpmt, Rcor2, Nhlrc1, Mtfr1, Sptbn4, Prpf40a, Kdm6b, Ralgapa2, Mrps26,
Fbxl8, Map2k7, Tedc2, Kat14, Oxsm, Zc3h13, Adra2b, Ist1, Ss18, Abcc2, Spdl1, Neu1, Hint2, Nsd3, Fam117b, Adipor2, Mllt10, Ap4e1, Cfap20, Nrip1, Cdkn2aip, Ptch1, Sec62, Ube2q2, Aak1,
Dennd1a, Traf3, Atpaf2, Mettl25, Selenoo, Dop1b, Tmem51, Me1, Pacrg, Man2c1, Exoc3, Slc68a2, Cdh1, Ap1g1, Armc10, Gpd1l, Rpl23, Ttyh1, Rhpn2, Ap3m1, Hnrnpa2b1, Gm10762, Sir2l1, Gls, Hhat,
Amotl2, Chic2, Tmem161a, Rbm48, 2310061I04Rik, Agtr1a, Ppp1r13l, Foxo3, Pdzrn3, Rtp1, Ptprj, Bend4, Inhbe, Rnf103, Phf21a, Tsr3, Ifngr1, Wars1, Lsm14a, Tmem150a, Ece2, Zfp12, Luc7l2, Tmem116, Tmem126a,
Sec61a1, Cnnm4, Atp5mc1, Wdfy3, Rps24, Chn2, Zfp809, Idh3a, Setdb2, Cpt2, Cldn34c1, Nudt3, Eif2b2, Alb, Acin1, Ptcd3, Mtg1, Pou2af3, Morf4l2, Smim20, Elavl1, Slc31a1, Ksr2, Psmc5, Ovca2,
Ifnar1, Ahsa2, Uqcrc1, Pyurf, Icam1, Anapc15, Kmt5b, Pkia, Rbp7, Sec31b, Gm10447, Large1, Hspd1, Fancd2, Lonp2, Atp2c1, Pank3, Uckl1, Phf6, Lifr, Zfp217, Ntmt1, Herc4, Prodh, Pdxp,
Zfp839, Baz2b, Cul5, Carf, Xrcc6, Spr, Ddx3x, Zfp82, Ptms, Zbtb20, Ywhag, Smtn, Prcp, Wdfy1, Klhdc2, Sar1b, Tmcc1, Pcid2, Slc25a38, Phf20l1, Smarcd2, Asap2, Mgst1, Lamc3, Trnau1ap,
C2cd2l, Map2k3, Ndufb5, Slc10a4-ps, Zzz3, Sec31a, Efnb1, Rab11fip2, Snta1, Dnajb4, Sbds, Ppp2r3a, Fh1, Dnm2, Sertad2, Ppp1r3c, Ccdc138, Ccnb2, Naa15, Rpn1, Itih3, Arhgap12, Dclk3, Thrb, Nfia,
Rtn3, Zmiz1, Cops8, Ankmy2, Rnf126, Kiaa0100, Mrtfb, Zmym5, Pigx, Hectd4, Uchl3, Abcb4, Mrpl49, Nsun3, Cnr1, Nrf1, Dap, Cry2, Tdg, Eri2, Odad3, Slc40a1, Cep83, Fasn, Pola1,
Mios, Gaa, Rybp, Hectd1, Bltp3b, Stau1, Zdhhc23, Maip1, Tdrd7, Paxbp1, Fbxo9, Sidt2, Zdhhc7, Bace2, Tsen34, Gstt3, Ptov1, Mis12, Bcl7b, Rhbdf1, Sema4c, Mrpl57, Zc3h15, Rab6a, Fam107b,
Tmem39b, Add1, Txn2, Fkbp7, Pdlim7, Pxk, Lactb2, Fermt2, Zfp872, Ppp1r3b, Rgs20, Helz, Marchf3, Hsf2, Cop1, Depp1, Bzw1, Mtpap, Smim14, Hsd17b13, Ski, Neurl2, Cct5, Gypc, Txndc11,
Pi4kb, Ppm1b, Kdm5a, Ccdc57, Birc6, Ghitm, Slc25a33, Pum2, Uba52, H2az1, Dgcr6, Asb8, Plin5, Nrep, Serf2, Cep85l, Hsd17b7, Ascc1, Fus, Wdr93, Mrpl32, Rxra, Lrp4, Gpd1, Fkbp3,
Pigg, Ttll11, Sh3d19, Mtnd5, Sec24a, Zfp963, Magi3, Crem, Rraga, Ssc4d, Tpr, Mink1, Mpp4, Setd1a, Gm20431, Arhgef37, Rps6ka1, Aasdh, Ocln, Caprin1, Myo1c, Ext1, Tlcd2, Hbp1, Slc38a12,
Galk1, Ptgr3, Rplp0, Cers5, Cnpy3, Psma1, Rhobtb1, Pgrmc2, Psmd2, Snrnp200, Xpr1, Phrf1, Aqp11, Atxn7l3b, Rgs8, Abhd12, Dcaf10, Krt18, Washc1, Eps15, 1110004F10Rik, Arf6, Timm8b, Prkacb, Hint1,
Wdr70, Ndufa7, Sgk3, Ap2a1, Rnf13, Plin2, Zfpm1, Tm6sf2, Slc25a22, Slco2b1, Upf3a, Csgalnact2, Smyd5, Atg5, Vps9d1, Fam47e, Negr1, Pabpc4, Mettl4, Ppan, Pet117, Pdk1, Zswim6, Txnl4a, Nudt2,
H2-K1, Chadl, Mtmr12, Tial1, Ing2, Chid1, Tmem214, Zfp276, Ykt6, Tbc1d5, Spp2, Iqck, Mgll, Crcp, Heyl, Pid1, Lrrc63, Entpd5, Pdss1, Pxmp4, Prkca, Hs2st1, Apoa2, Ndufaf3, Zbtb25,
Mrps35, Dnajb9, Dhx40, Pnp, Ccdc59, Ube2j2, Ccnl1, Gtf3a, Acaa2, Matcap1, Prdx5, Wbp1l, Tmem183a, Meiosin, Exosc7, Xpnpep3, Plk5, Zyg11a, Wnt5b, Gbe1, B4galt3, Pole4, Plgrkt, Gsto1, Spata2l,
Gpcpd1, Ddt, Tm2d3, Exoc6b, Ncoa5, Aacs, Arrdc1, Cyth1, Tmem62, Plekha8, Bcan, Zdhhc14, Rnf149, Bcor, Ccnl2, Lrba, Ypel1, Dusp22, Snx14, Exd1, Kif1b, Sap30l, Marcks, Uqcc4, Mxd1,
Nfil3, Spag7, Atg4c, Zfp36, Sec22c, Zfp438, Chpt1, Calr, Ap5z1, Sema4g, Fbxo31, Cep135, Avl9, Mri1, Cisd3, Aplp2, Tmbim6, Pthlh, Ccdc134, Gmeb2, Gde1, Atg4b, Ercc4, Ube2e2, Psme4,
Timmdc1, Fam76a, Med25, Crtc2, Pomp, Esd, Gnaq, Sptlc2, Cfap210, Phf12, Get4, Numb, Rps18, Pold2, Flywch1, Vamp3, Wsb2, Tmem123, Prep, Osbpl8, Naa20, Marveld3, Rpusd3, Fbxl21, Ppp3r1,
Tspan12, Mindy2, Unc5b, Asxl2, Gjb2, Supt16, Dnajc13, Spryd3, N4bp1, Ufm1, Baz1a, Colec12, Smad2, Aagab, Clasrp, Vwa3b, Efcc1, Tmbim4, Edc4, Dpp4, Zfp36l1, Ppm1a, Plbd2, Eef1g, Peg10,
Eif3j1, Pikfyve, Gnpat, Emc8, Ice1, Tradd, Alg1, Arfip1, Ppp2r5d, Kdm3a, Map3k20, Cert1, Rnf214, Ergic1, Ca5a, Tmem60, Gpatch8, Daglb, Rbpms2, Inpp5e, Zfp62, Atp11b, Septin11, Ddias, Esyt2,
Bzw2, Herpud1, Igfbp2, Tnfrsf1b, Hmox1, Polk, Xrcc3, Ptpn1, Cep76, Mpdu1, Rab5b, Lemd2, Rragc, Slc36a1, Usp25, Khdc4, P3h1, Rnf187, Pxn, Pabpn1, H2-T13, Nod1, Slc16a1, Uba5, Chchd1,
Ptpn21, Zbtb14, Ccdc62, Atxn2l, Ndufv3, Rnf39, Ddx31, Slc38a2, Grk5, Mfap3, Paxip1, Itch, Taf4, Rcan1, Cul2, Dnaja2, Acap2, Spata7, Dnajc30, Morn5, Gna13, Ech1, Ahcyl1, Ttc33, Pde8b,
Hnrnpc, Map3k1, Endog, Ncdn, Tmx1, Zfp101, Seh1l, Mical2, Xpo6, Coa5, Sdc4, Tmc6, Aars2, Gm20441, Rlf, Akap10, Dlgap4, Atrn, Pcbp1, Poln, Aldh3a2, Pigq, Slc9a3, Drc10, Acaca,
Eif5a, Cdc42bpb, Ubn1, Rapgef2, Spred1, Baiap2, Polr3d, Ero1a, Ticam1, Mtfmt, Nags, Polr3c, Cyth2, Copa, Slc10a7, Shc3, Mapk14, Pkp2, Csrp2, Pxylp1, Dnajb14, Slc44a1, Ralgps2, Il17rb, Map3k14,
Teddm2, Tmf1, Rnf130, Yeats4, Dmtf1, Elmod3, Smarcc2, Rasa2, Cdr2l, Grm8, Tmc7, Snd1, H2aj, Slc25a51, Zfp655, Sh3bp2, Mt1, Gm10719, Ankra2, Pfkfb2, Plce1, Golga5, Vkorc1l1, Rhod, Cdc14b,
Hmg20b, Bola2, Nf2, Kbtbd3, Wwc1, Dop1a, Fhl4, Zfp36l2, Flvcr1, Fam209, Rapgef6, Fgfr2, Gna12, Anapc16, Itm2b, Slc24a2, Szrd1, Ogdh, Adck1, Plekhf2, Fbxo34, Pik3ca, Cebpa, Jak1, Fbxw17,
Kank1, Tlk1, Naxe, Socs5, Ube2w, Ivns1abp, Ltv1, Wdr4, Rabep1, Frs3, Agps, Zpr1, Anapc5, Nudt19, Eef1akmt4, Zcchc7, Invs, Rpain, Bhmt2, Scly, Gdpgp1, Pdhx, Rnf6, Kiss1, Glce,
Nedd4, Cox6a1, Acat2, Mettl21a, Kctd7, Nup42, Tiprl, Rbm15, Afg1l, Rdh5, Dcbld1, Map2k4, Cyrib, Abcd3, Agl, Nek7, Uroc1, Bcl2l11, Wdr90, Fam222a, Prickle2, Derl1, Oat, Ccdc38, Dot1l,
Ppp1r8, Pcsk7, Zfp777, Orc3, Itsn2, Zdhhc12, Proser2, Mbtd1, Mrpl17, Stmn1, Tsga10, Cdk6, Tomm20, Rsbn1l, Hs1bp3, Nrdc, Rhpn1, Foxn3, Rad54l2, Mtrr, Rbmxl1, Setd3, Gpalpp1, Insig1, Id3,
Fuca1, Chchd7, Psme3, Rpl11, Bach2, Dlc1, Rflnb, Bloc1s1, Acer2, Mast4, Eprs1, Cactin, Slc25a13, Exoc8, Ankib1, Shb, Gnmt, Prkcz, Ubxn2a, A330017A19Rik, Slc2a8, Zfp64, Slc2a3, Snx18, Camsap2,
Luc7l, Zfp341, Gpat3, Lysmd3, Tmem147, Zbtb24, Ttl, Hnrnpl, Arhgdia, Eif4g2, Ripor2, Dlat, Man1a2, Tceanc, Rnf111, Cdkn1b, Qtman, Mcph1, Bhlhe40, Klhl28, Lgalsl, Rhou, Rps6kb1, Coprs, Apoa1,
Fbxl5, Cdkl3, Mtfr1l, Lyst, Ndfip2, Tex22, Mpv17l, Gnai3, Safb2, AU041133, B3gat3, Spice1, Eny2, Ylpm1, Tatdn2, Stx2, Cmtr2, Chmp5, Txlna, Eml4, Spdye4b, Cab39l, Casz1, Frmd4b, Per3,
Zfp248, Idua, Prelid2, Chtf8, Hspa9, Psd3, Gid4, Txndc9, Zfp236, Slc39a14, Hmox2, Epc1, Gfap, Vps35, Hpf1, Urgcp, Rbm5, Myl12a, Ssh3, Zfp69, Immp2l, Mtnd3, Elovl6, Atg9b, Myh9,
Mettl9, Kcna6, Dyrk3, Jun, Perp, Qtgal, Aldh9a1, Gfer, Rasa4, Plekhh3, Rfesd, Engase, Tgfb2, Wdr25, Cdca2, Tbx15, Oxld1, Slc25a47, Galnt1, Nabp2, Ndufaf4, Retreg1, Hccs, Ndrg3, Rsrp1,
4833439L19Rik, Tusc2, Smad7, Timcc, Atl3, Golph3, Tst, Lactb, Dbndd2, Ak3, B3galnt2, Lgi4, Fam228a, Nsmaf, Ndufa12, Ywhaq, Pigp, Tbl3, Rdh13, Cabin1, Tlr3, Selenoi, Asl, Tomm7, Shprh,
Gapdh, Arih2, Rnft2, Epha2, Septin12, Tgfa, Slc39a3, Nr5a2, Tfdp2, Maff, Fam114a2, Napepld, Zfp386, Atp6v1a, Arg1, Khdrbs3, Whamm, C3, Klc1, Hnrnph3, Chd7, Slc22a5, Uap1, Spast, Dram2,
Wbp4, Sfxn2, Fzd9, Glyctk, Egfr, Bckdhb, Egln2, Ldha, Them7, Tbc1d16, Mafg, Ubr5, Brms1, Dynll2, Yy1, Amn1, Ino80, Tsg101, Atp6v0d1, Vezt, Syne3, Lgals8, Zc3h14, Lrig3, Gadd45a

Transcription factor: Nr1h4 (nuclear receptor subfamily 1, group H, member 4)
